SALL2 (spalt like transcription factor 2)
Homo sapiens, ChEA3 tissue library, lung

Content: genes co-expressed with the factor in samples of this tissue

Co-expressed genes (300):
MEX3A TRIM24 EFS ZMYM4 TET1 ZKSCAN2 ZNF608 SELENON ZNF711 LINGO1 AC240274.1 MAGED4B ZFTA SV2A NYNRIN TCAF1 CRMP1 PIANP SSBP3 VANGL2 MARCKSL1 BACE1 CRACD CAND2 MAPK8IP1
SEPTIN3 CHRNB2 SLC35E2B PIP4K2B FAM171A1 TENM4 PRR36 ATXN7L3B TUBA1A NRXN2 NREP ZNF629 GPRASP2 CADM1 TNFRSF19 RIMBP2 GTF2IP4 TUB ZMYM3 NKAIN1 KIF1A ZNF334 FAM171A2 CNTFR ACTL6B
MAZ KDM4A DLG4 GNB1 ENHO PDZRN3 BCOR CBX1 NLGN1 MACROH2A2 ZNF618 SH3GL2 BAHCC1 NT5DC2 ROR2 TMEM98 SCRT1 PLCG1 TRIM71 DCHS1 ATP9A WASF1 SLC22A17 GAL3ST3 ADGRA2
COPG2 ADGRL1 FAM168A TCF12 BRSK1 FXYD6 PTK7 FNBP1L TMSB15A TTC3 CSRNP3 SEMA6C SHISA6 BEX1 PABPC5 PLPPR4 DPYSL3 KIF5A GRIK5 AMOTL1 ADGRB2 NR2F2 RBFOX2 HDAC2 SLIT1
IRX1 SPECC1L LGI2 SIM2 WASF3 ARNT2 NDN FARP1 ZNF532 TUBB2B BRPF3 GNAS FGD1 TMEFF1 TSPYL5 TOX3 TMEM179 XKR7 PPM1E KDM1A CCDC92B TMEM200C HES6 CLSTN2 TMEM121B
TBX3 NEURL1B CELF3 MED12 PATZ1 ARHGEF25 SEPTIN8 LRCH2 SBK1 WDTC1 KIF1B KCNH2 SOX5 FOXP4 TMEM238L ST8SIA2 NEO1 EPB41 DDAH1 LGR5 GDAP1L1 GDI1 TP53I11 CDK2AP1 CCDC8
NUMA1 KIDINS220 UBE2QL1 SMO B4GALNT4 GHRL MTCL2 NCOA6 ETNK2 RTL6 ADAMTS7 FSTL1 ZBTB39 SMARCC1 NID1 GTF2I JAM3 SMIM10L2B HCN3 RP1-152L7.5 SCMH1 MAGEL2 HOXB3 DPYSL4 RP11-248C1.3
TUBA1B RCOR2 GFOD3P TUBB LRRC14B MLLT11 ROBO1 PEG3 FOXN4 AC138969.4 SHISA7 BCL9 LL0XNC01-240C2.1 DPYSL5 MEST ZNF512 PLPPR1 KDM5B TRIL CUL7 CLIP3 RP1-37E16.12 GNB3 SMARCA1 BRSK2
PARD3B PLEKHG5 VCAN KCNC1 PHYHIPL ERMAP NLK SERPINH1 CERS6 TOP2B TMEM198 RFX7 CEP170 TEAD2 EMILIN1 PHC1 ADCY6 EIF4G3 HS6ST1 ZBED3 RBBP4 HAND2 RERE NXPH4 HOXC4
ARHGAP20 ARMCX2 ADAM22 NUDT3 CACHD1 SYP BTBD3 NCAM1 SLC2A10 FUT9 GPR161 ARID1A DIP2C CNTN3 RCBTB1 CHD4 EFNB3 ZNF362 FREM2 TPR TMEM151B LRFN5 CPXM1 PROX1 EIF4ENIF1
MGAM2 STMN3 SMARCA4 BCORL1 SMAD5 HOXA9 TBC1D16 RAB39A ZNF853 RIMS4 NBAS TRIOBP UBE4B FREM1 RIMS3 AMOT PRKACA PCDHGB7 CACNA1B C1QTNF3-AMACR LZTS1 STMN1 CDH22 CDK14 ZSCAN23
PBX2 TLN2 CERS1 TNKS SLC2A3P1 LMAN1L PCDH18 DACH1 SKOR1 CAPRIN1 CTIF NUDT4 DLG3 ZNF423 TBX5 EPB41L2 CHD6 RP11-231C18.3 P3H3 ZNF664 PRKG1 KCNJ4 ZFYVE9 MDK FZD1
